Organism: Homo sapiens
Source: HGNC gene groups

Members (3):
- SLIT1
- SLIT2
- SLIT3

Gene group: Slit guidance ligands (SLIT)
The Slit family encode extracellular matrix-secreted glycoproteins that act as guidance molecules, helping growing axons find their targets during nervous system development. Slit action is mediated mainly by the Roundabout guidance receptor family of single pass transmembrane proteins, although it has been shown that other proteins can also function as Slit receptors. References: PMID:40628293.
Identifier: HGNC group 3803
